Elevated expression in Parietal cells (cell type)
Homo sapiens, Human Protein Atlas

Genes (545):
- COX6B1: (cell type enhanced, 3587.1 nCPM)
- UNG: (cell type enhanced, 79.6 nCPM)
- EPN3: (cell type enhanced, 63.6 nCPM)
- ATP5PD: (cell type enhanced, 937.0 nCPM)
- ST6GALNAC1: (cell type enhanced, 224.5 nCPM)
- JTB (jumping translocation breakpoint): (cell type enhanced, 139.7 nCPM)
- SLC9A4: (cell type enhanced, 99.0 nCPM)
- LYSET: (cell type enhanced, 1.8 nCPM)
- NDUFB3: (cell type enhanced, 739.0 nCPM)
- DPY19L4: (cell type enhanced, 122.0 nCPM)
- GATA6: (cell type enhanced, 297.0 nCPM)
- CHCHD4: (cell type enhanced, 53.0 nCPM)
- COX7A2: (cell type enhanced, 7363.3 nCPM)
- SOX9: (cell type enhanced, 219.2 nCPM)
- MBIP: (cell type enhanced, 153.8 nCPM)
- WDR3: (cell type enhanced, 123.8 nCPM)
- NDUFA6: (cell type enhanced, 636.4 nCPM)
- JMJD7-PLA2G4B: (cell type enhanced, 1.8 nCPM)
- TMEM97: (cell type enhanced, 146.7 nCPM)
- HADH: (cell type enhanced, 251.0 nCPM)
- ATP4A: (cell type enriched, 4248.3 nCPM)
- IGLV1-40: (cell type enhanced, 1.8 nCPM)
- SDHC: (cell type enhanced, 403.1 nCPM)
- COPS9: (cell type enhanced, 645.3 nCPM)
- PRR15L: (cell type enhanced, 132.6 nCPM)
- NID1: (cell type enhanced, 175.0 nCPM)
- FNDC5: (cell type enhanced, 24.8 nCPM)
- MRPL13: (cell type enhanced, 224.5 nCPM)
- NECAB3 (N-terminal EF-hand calcium binding protein 3): (cell type enhanced, 70.7 nCPM)
- NDUFA13: (cell type enhanced, 963.5 nCPM)
- GCNT4: (cell type enhanced, 77.8 nCPM)
- CMC4: (cell type enhanced, 19.4 nCPM)
- COX14: (cell type enhanced, 267.0 nCPM)
- CA2: (cell type enhanced, 809.7 nCPM)
- TMSB4X: (cell type enhanced, 13370.6 nCPM)
- LY6G5C: (cell type enhanced, 5.3 nCPM)
- ARPC1A: (cell type enhanced, 99.0 nCPM)
- MRPL12: (cell type enhanced, 70.7 nCPM)
- LOC728743: (cell type enhanced, 24.8 nCPM)
- C8orf82: (cell type enhanced, 10.6 nCPM)
- DBT: (cell type enhanced, 141.4 nCPM)
- IGLV1-44: (cell type enhanced, 3.5 nCPM)
- MRPL50: (cell type enhanced, 210.4 nCPM)
- UQCC3: (cell type enhanced, 180.3 nCPM)
- ATP4B: (cell type enriched, 7052.1 nCPM)
- NDUFV1: (cell type enhanced, 465.0 nCPM)
- RAP1GAP: (cell type enhanced, 136.1 nCPM)
- LGSN: (cell type enhanced, 12.4 nCPM)
- FOXA2: (cell type enhanced, 88.4 nCPM)
- ATP6V1G1 (ATPase H+ transporting V1 subunit G1): (cell type enhanced, 1295.9 nCPM)
- PIGP: (cell type enhanced, 224.5 nCPM)
- LSM2: (cell type enhanced, 15.9 nCPM)
- SYNJ2BP-COX16: (cell type enhanced, 1.8 nCPM)
- ENSG00000269590: (cell type enhanced, 3.5 nCPM)
- SMCO4 (single-pass membrane protein with coiled-coil domains 4): (cell type enhanced, 206.8 nCPM)
- RAB5C (RAB5C, member RAS oncogene family): (cell type enhanced, 14.1 nCPM)
- SSTR1: (cell type enhanced, 67.2 nCPM)
- KGD4: (cell type enhanced, 378.3 nCPM)
- ATP5F1A: (cell type enhanced, 912.2 nCPM)
- NDUFS5: (cell type enhanced, 1394.9 nCPM)
- NDUFAB1: (cell type enhanced, 666.5 nCPM)
- LIPF: (cell type enhanced, 42346.5 nCPM)
- MTFP1: (cell type enhanced, 72.5 nCPM)
- CLIC6: (group enriched, 1433.8 nCPM)
- TACO1: (cell type enhanced, 14.1 nCPM)
- SLC26A9: (cell type enhanced, 90.2 nCPM)
- BIVM-ERCC5: (cell type enhanced, 3.5 nCPM)
- SUCLG2: (cell type enhanced, 1196.9 nCPM)
- ACOT8: (cell type enhanced, 123.8 nCPM)
- ENSG00000258311: (cell type enhanced, 1.8 nCPM)
- SAMM50: (cell type enhanced, 132.6 nCPM)
- FAM3C: (cell type enhanced, 236.9 nCPM)
- RPS17: (cell type enhanced, 2591.7 nCPM)
- SMIM44: (cell type enhanced, 1.8 nCPM)
- IRX2: (cell type enhanced, 113.1 nCPM)
- ANAPC13: (cell type enhanced, 279.3 nCPM)
- COXFA4: (cell type enhanced, 7487.1 nCPM)
- CMC2: (cell type enhanced, 88.4 nCPM)
- NUDT14: (cell type enhanced, 38.9 nCPM)
- TMEM70: (cell type enhanced, 185.6 nCPM)
- ATP5F1E: (cell type enhanced, 7423.4 nCPM)
- SLC35G1: (cell type enhanced, 40.7 nCPM)
- MMP1 (matrix metallopeptidase 1): (cell type enhanced, 37.1 nCPM)
- TMEM230: (cell type enhanced, 523.3 nCPM)
- MIF: (cell type enhanced, 887.5 nCPM)
- ATP5MC2: (cell type enhanced, 1709.6 nCPM)
- C1orf210: (cell type enhanced, 56.6 nCPM)
- UQCRH: (cell type enhanced, 3254.7 nCPM)
- NDUFA5 (NADH:ubiquinone oxidoreductase subunit A5): (cell type enhanced, 1025.4 nCPM)
- MDH1: (cell type enhanced, 1030.7 nCPM)
- COMMD3: (cell type enhanced, 54.8 nCPM)
- EGFL6: (cell type enhanced, 40.7 nCPM)
- NDUFS3: (cell type enhanced, 343.0 nCPM)
- KCNJ16: (cell type enhanced, 221.0 nCPM)
- MT1HL1: (cell type enhanced, 1.8 nCPM)
- PET100 (PET100 cytochrome c oxidase chaperone): (cell type enhanced, 431.4 nCPM)
- RPL22: (cell type enhanced, 746.1 nCPM)
- ATP5IF1: (cell type enhanced, 705.4 nCPM)
- TRIM74: (cell type enriched, 33.6 nCPM)
- INTS13: (cell type enhanced, 95.5 nCPM)
- OR52E5: (cell type enhanced, 1.8 nCPM)
- SUPT4H1: (cell type enhanced, 12.4 nCPM)
- NDUFB5: (cell type enhanced, 61.9 nCPM)
- SLC12A2: (cell type enhanced, 601.1 nCPM)
- PNPLA4: (cell type enhanced, 106.1 nCPM)
- MS4A18: (cell type enhanced, 1.8 nCPM)
- RNF14: (cell type enhanced, 116.7 nCPM)
- GNG5: (cell type enhanced, 385.4 nCPM)
- MATCAP2: (cell type enhanced, 100.8 nCPM)
- UQCR11: (cell type enhanced, 2498.0 nCPM)
- TMEM14A: (cell type enhanced, 162.6 nCPM)
- HACD1: (cell type enhanced, 111.4 nCPM)
- RASSF10: (cell type enhanced, 10.6 nCPM)
- CHP1 (calcineurin like EF-hand protein 1): (cell type enhanced, 823.8 nCPM)
- RELL1: (cell type enhanced, 449.0 nCPM)
- SERPINA5: (cell type enhanced, 10.6 nCPM)
- VPS33B: (cell type enhanced, 7.1 nCPM)
- SMIM1: (cell type enhanced, 74.3 nCPM)
- PIK3C2G: (cell type enhanced, 500.3 nCPM)
- UQCR10: (cell type enhanced, 2809.2 nCPM)
- ENSG00000267261: (cell type enhanced, 21.2 nCPM)
- NANOG (Nanog homeobox): (cell type enhanced, 1.8 nCPM)
- NDUFA1: (cell type enhanced, 2681.9 nCPM)
- C3orf80: (cell type enhanced, 8.8 nCPM)
- ATP5PO: (cell type enhanced, 1591.1 nCPM)
- NDUFB8: (cell type enhanced, 647.1 nCPM)
- PSCA: (group enriched, 10610.9 nCPM)
- ATP5PF (ATP synthase peripheral stalk subunit F6): (cell type enhanced, 2635.9 nCPM)
- TMEM92: (cell type enhanced, 46.0 nCPM)
- ECHDC3: (cell type enhanced, 93.7 nCPM)
- C11orf98: (cell type enhanced, 8.8 nCPM)
- ODAM: (cell type enhanced, 251.0 nCPM)
- SMIM11: (cell type enhanced, 1.8 nCPM)
- PLEKHB2: (cell type enhanced, 346.5 nCPM)
- PTH: (cell type enhanced, 8.8 nCPM)
- TMEM86B: (cell type enhanced, 38.9 nCPM)
- PRDX3: (cell type enhanced, 611.7 nCPM)
- SULT1B1: (cell type enhanced, 113.1 nCPM)
- FFAR3: (cell type enhanced, 1.8 nCPM)
- FOXA1: (cell type enhanced, 159.1 nCPM)
- IGHV1-69: (cell type enriched, 1.8 nCPM)
- SOX14: (cell type enhanced, 1.8 nCPM)
- ASB11: (cell type enhanced, 26.5 nCPM)
- ESRRG: (cell type enhanced, 1371.9 nCPM)
- MYMX: (cell type enhanced, 5.3 nCPM)
- DHRS12: (cell type enhanced, 23.0 nCPM)
- EIF4EBP3: (cell type enhanced, 38.9 nCPM)
- MT1E: (cell type enhanced, 1921.7 nCPM)
- ATP5ME: (cell type enhanced, 4661.9 nCPM)
- POLE4: (cell type enhanced, 323.5 nCPM)
- SLC25A5: (cell type enhanced, 3995.5 nCPM)
- INSIG1: (cell type enhanced, 505.6 nCPM)
- TM7SF2: (cell type enhanced, 192.7 nCPM)
- NALF2: (cell type enhanced, 5.3 nCPM)
- FZD8: (cell type enhanced, 37.1 nCPM)
- TMEM161B: (cell type enhanced, 203.3 nCPM)
- TMED2 (transmembrane p24 trafficking protein 2): (cell type enhanced, 572.8 nCPM)
- COX4I1: (cell type enhanced, 4069.7 nCPM)
- IGLV3-19: (group enriched, 10.6 nCPM)
- NDUFB10: (cell type enhanced, 974.1 nCPM)
- MT1M: (cell type enhanced, 556.9 nCPM)
- SRP9: (cell type enhanced, 606.4 nCPM)
- COX5A: (cell type enhanced, 1967.7 nCPM)
- CHIA: (group enriched, 551.6 nCPM)
- SRXN1: (cell type enhanced, 3.5 nCPM)
- IGKV3-11: (cell type enhanced, 5.3 nCPM)
- GPC3: (cell type enhanced, 134.4 nCPM)
- OR6C2 (olfactory receptor family 6 subfamily C member 2): (cell type enhanced, 1.8 nCPM)
- MRPS17: (cell type enhanced, 26.5 nCPM)
- NDUFB1: (cell type enhanced, 2816.3 nCPM)
- TXNDC17: (cell type enhanced, 859.2 nCPM)
- ECI2: (cell type enhanced, 245.7 nCPM)
- NICOL1: (cell type enhanced, 553.4 nCPM)
- RPL41: (cell type enhanced, 7729.3 nCPM)
- GALNT12: (cell type enhanced, 70.7 nCPM)
- NME2: (cell type enhanced, 19.4 nCPM)
- PAFAH2: (cell type enhanced, 49.5 nCPM)
- NR2F2: (cell type enhanced, 390.7 nCPM)
- MT1F: (cell type enhanced, 1175.7 nCPM)
- NDUFA11: (cell type enhanced, 712.5 nCPM)
- OOSP3: (cell type enhanced, 3.5 nCPM)
- HDHD2: (cell type enhanced, 65.4 nCPM)
- RAB11FIP2: (cell type enhanced, 327.1 nCPM)
- RGMB (repulsive guidance molecule BMP co-receptor b): (cell type enhanced, 150.3 nCPM)
- TRIM73: (cell type enhanced, 35.4 nCPM)
- HINT2: (cell type enhanced, 37.1 nCPM)
- ATP5MC1: (cell type enhanced, 1624.7 nCPM)
- ATP5F1C: (cell type enhanced, 1350.7 nCPM)
- CDC42EP1: (cell type enhanced, 139.7 nCPM)
- PRDX2: (cell type enhanced, 624.1 nCPM)
- IGKV3D-20: (cell type enhanced, 1.8 nCPM)
- PRRT1B: (cell type enhanced, 8.8 nCPM)
- PAM16: (cell type enhanced, 31.8 nCPM)
- NDUFA8: (cell type enhanced, 355.3 nCPM)
- SYNJ2BP: (cell type enhanced, 3.5 nCPM)
- NDUFA2 (NADH:ubiquinone oxidoreductase subunit A2): (cell type enhanced, 604.6 nCPM)
- TCEA3: (cell type enhanced, 122.0 nCPM)
- FXN: (cell type enhanced, 10.6 nCPM)
- PBLD: (cell type enhanced, 178.6 nCPM)
- TRIB2: (cell type enhanced, 79.6 nCPM)
- SEC61G: (cell type enhanced, 1124.4 nCPM)
- LRRC17: (cell type enhanced, 60.1 nCPM)
- IGKV1-27: (group enriched, 3.5 nCPM)
- BEX5: (cell type enhanced, 86.6 nCPM)
- CYC1: (cell type enhanced, 595.8 nCPM)
- MAP3K21: (cell type enhanced, 145.0 nCPM)
- SLC60A1: (group enriched, 917.5 nCPM)
- IGFBP2: (cell type enhanced, 1631.8 nCPM)
- DHRS4L2: (cell type enhanced, 10.6 nCPM)
- PDHA1 (pyruvate dehydrogenase E1 subunit alpha 1): (cell type enhanced, 284.6 nCPM)
- PPP1R16A: (cell type enhanced, 233.4 nCPM)
- ATP5MC3: (cell type enhanced, 3390.8 nCPM)
- C16orf89: (cell type enhanced, 81.3 nCPM)
- TSPYL4: (cell type enhanced, 58.3 nCPM)
- SLIRP (SRA stem-loop interacting RNA binding protein): (cell type enhanced, 878.6 nCPM)
- ASAH2: (group enriched, 28.3 nCPM)
- FBP2: (cell type enhanced, 15.9 nCPM)
- MRPL2: (cell type enhanced, 61.9 nCPM)
- ZNF468: (cell type enhanced, 1.8 nCPM)
- ISCA2: (cell type enhanced, 123.8 nCPM)
- NQO1: (cell type enhanced, 367.7 nCPM)
- NDUFB11: (cell type enhanced, 972.3 nCPM)
- NAA60: (cell type enhanced, 19.4 nCPM)
- RPL39 (ribosomal protein L39): (cell type enhanced, 3732.0 nCPM)
- IGLV3-25: (cell type enhanced, 5.3 nCPM)
- CCNJL: (cell type enhanced, 111.4 nCPM)
- SHOX (SHOX homeobox): (cell type enhanced, 1.8 nCPM)
- SLC27A4: (cell type enhanced, 272.3 nCPM)
- H4C11: (cell type enhanced, 7.1 nCPM)
- GPR155: (cell type enhanced, 606.4 nCPM)
- SYT13: (cell type enhanced, 81.3 nCPM)
- OMA1: (cell type enhanced, 15.9 nCPM)
- FUT1: (cell type enhanced, 51.3 nCPM)
- TMED6: (group enriched, 90.2 nCPM)
- AKR1B15: (cell type enhanced, 3.5 nCPM)
- LAMB4: (cell type enhanced, 19.4 nCPM)
- POLR2K: (cell type enhanced, 433.1 nCPM)
- H3C13: (cell type enhanced, 1.8 nCPM)
- GATA5 (GATA binding protein 5): (cell type enhanced, 19.4 nCPM)
- ENSG00000258529: (cell type enhanced, 1.8 nCPM)
- B3GALNT1 (beta-1,3-N-acetylgalactosaminyltransferase 1 (Globoside blood group)): (cell type enhanced, 60.1 nCPM)
- ELL3: (cell type enhanced, 1.8 nCPM)
- BORCS7: (cell type enhanced, 19.4 nCPM)
- ARRDC4: (cell type enhanced, 132.6 nCPM)
- AK3: (cell type enhanced, 590.5 nCPM)
- CRYBA4: (cell type enhanced, 1.8 nCPM)
- ATP5F1B: (cell type enhanced, 1278.2 nCPM)
- NDUFS8: (cell type enhanced, 792.0 nCPM)
- SPINK14: (cell type enhanced, 1.8 nCPM)
- TSPAN8: (cell type enhanced, 1387.8 nCPM)
- AMELY: (cell type enhanced, 1.8 nCPM)
- CMTM4 (CKLF like MARVEL transmembrane domain containing 4): (cell type enhanced, 210.4 nCPM)
- LDHD: (cell type enhanced, 58.3 nCPM)
- PTGER3: (cell type enhanced, 254.6 nCPM)
- SMIM22: (cell type enhanced, 940.5 nCPM)
- ETNPPL: (cell type enhanced, 118.4 nCPM)
- OOEP: (cell type enhanced, 1527.5 nCPM)
- NDUFB7: (cell type enhanced, 1023.6 nCPM)
- RFK (riboflavin kinase): (cell type enhanced, 173.3 nCPM)
- EEF1AKMT4 (EEF1A lysine methyltransferase 4): (cell type enhanced, 1.8 nCPM)
- NDUFB9: (cell type enhanced, 1002.4 nCPM)
- PLCXD2: (cell type enhanced, 155.6 nCPM)
- COMMD3-BMI1 (COMMD3-BMI1 readthrough): (cell type enhanced, 1.8 nCPM)
- LOC114841035: (cell type enhanced, 10.6 nCPM)
- RASIP1 (Ras interacting protein 1): (cell type enhanced, 33.6 nCPM)
- APLP1 (amyloid beta precursor like protein 1): (cell type enhanced, 68.9 nCPM)
- PRPS2: (cell type enhanced, 341.2 nCPM)
- AKT1S1 (AKT1 substrate 1): (cell type enhanced, 1.8 nCPM)
- UQCRB: (cell type enhanced, 4364.9 nCPM)
- LDHB: (cell type enriched, 1143.8 nCPM)
- ANXA10: (cell type enhanced, 705.4 nCPM)
- C6orf136 (chromosome 6 open reading frame 136): (cell type enhanced, 30.1 nCPM)
- GCSH: (cell type enhanced, 5.3 nCPM)
- NDUFS7: (cell type enhanced, 661.2 nCPM)
- ATP5MK: (cell type enhanced, 6412.2 nCPM)
- FAM240C: (cell type enhanced, 1.8 nCPM)
- HIGD1A (HIG1 hypoxia inducible domain family member 1A): (cell type enhanced, 63.6 nCPM)
- MRPL53: (cell type enhanced, 33.6 nCPM)
- KIAA1191: (cell type enhanced, 325.3 nCPM)
- LGALS9: (cell type enhanced, 99.0 nCPM)
- SCOC: (cell type enhanced, 302.3 nCPM)
- SPR: (cell type enhanced, 67.2 nCPM)
- IGLV1-36: (cell type enhanced, 1.8 nCPM)
- CISD3: (cell type enhanced, 116.7 nCPM)
- ABCC12 (ATP binding cassette subfamily C member 12): (cell type enhanced, 1.8 nCPM)
- APOBEC3D: (cell type enhanced, 5.3 nCPM)
- CIAO2A: (cell type enhanced, 247.5 nCPM)
- RPP21: (cell type enhanced, 30.1 nCPM)
- CCKBR: (group enriched, 83.1 nCPM)
- CHURC1: (cell type enhanced, 274.0 nCPM)
- SVIP: (cell type enhanced, 452.6 nCPM)
- NXT2: (cell type enhanced, 33.6 nCPM)
- STARD10: (group enriched, 226.3 nCPM)
- GREM2: (cell type enhanced, 81.3 nCPM)
- SLC4A2: (group enriched, 169.7 nCPM)
- NDUFC1: (cell type enhanced, 857.4 nCPM)
- SPG21: (cell type enhanced, 284.6 nCPM)
- RBPMS2: (cell type enhanced, 68.9 nCPM)
- IER3IP1: (cell type enhanced, 38.9 nCPM)
- TMEM229A: (cell type enhanced, 7.1 nCPM)
- NDUFA12: (cell type enhanced, 466.7 nCPM)
- COX7C (cytochrome c oxidase subunit 7C): (cell type enhanced, 7697.4 nCPM)
- UQCRC2 (ubiquinol-cytochrome c reductase core protein 2): (cell type enhanced, 351.8 nCPM)
- RNASE4: (cell type enhanced, 84.9 nCPM)
- KCNE2: (group enriched, 2376.1 nCPM)
- COX7A2L: (cell type enhanced, 735.4 nCPM)
- ACADM: (cell type enhanced, 316.5 nCPM)
- FAM162A: (cell type enhanced, 567.5 nCPM)
- SAMD13: (cell type enhanced, 51.3 nCPM)
- SMYD2: (cell type enhanced, 226.3 nCPM)
- SMIM30: (cell type enhanced, 281.1 nCPM)
- CNTD1: (cell type enhanced, 111.4 nCPM)
- BCKDHA (branched chain keto acid dehydrogenase E1 subunit alpha): (cell type enhanced, 10.6 nCPM)
- PRR13: (cell type enhanced, 31.8 nCPM)
- MRPS24 (mitochondrial ribosomal protein S24): (cell type enhanced, 17.7 nCPM)
- SELENOH: (cell type enhanced, 102.5 nCPM)
- ENSG00000260914: (cell type enhanced, 1.8 nCPM)
- IDH2: (cell type enhanced, 1126.2 nCPM)
- TOMM5: (cell type enhanced, 81.3 nCPM)
- TMC4: (cell type enhanced, 60.1 nCPM)
- ZNF419 (zinc finger protein 419): (cell type enhanced, 3.5 nCPM)
- OSTN: (cell type enhanced, 5.3 nCPM)
- DDT: (cell type enhanced, 979.4 nCPM)
- DUSP4: (cell type enhanced, 335.9 nCPM)
- TSPYL1: (cell type enhanced, 305.8 nCPM)
- FXYD4: (group enriched, 134.4 nCPM)
- BABAM1: (cell type enhanced, 10.6 nCPM)
- GABARAP: (cell type enhanced, 371.3 nCPM)
- DNAJC25-GNG10: (cell type enhanced, 10.6 nCPM)
- ADA: (cell type enhanced, 212.1 nCPM)
- CD164: (cell type enhanced, 731.9 nCPM)
- UQCRFS1 (ubiquinol-cytochrome c reductase, Rieske iron-sulfur polypeptide 1): (cell type enhanced, 641.7 nCPM)
- COX7B: (cell type enhanced, 4891.8 nCPM)
- COX5B: (cell type enhanced, 3679.0 nCPM)
- CISD1: (cell type enhanced, 388.9 nCPM)
- OXCT1: (cell type enhanced, 265.2 nCPM)
- MGAT4B: (cell type enhanced, 15.9 nCPM)
- SLC9A2: (cell type enhanced, 76.0 nCPM)
- MYRF: (cell type enhanced, 77.8 nCPM)
- SLC16A7: (cell type enhanced, 401.3 nCPM)
- MPC2 (mitochondrial pyruvate carrier 2): (cell type enhanced, 947.6 nCPM)
- ATP5MF: (cell type enhanced, 1083.7 nCPM)
- USP39: (cell type enhanced, 388.9 nCPM)
- KLK11: (cell type enhanced, 236.9 nCPM)
- MCRIP2 (MAPK regulated corepressor interacting protein 2): (cell type enhanced, 190.9 nCPM)
- CA9: (cell type enhanced, 107.8 nCPM)
- NDUFB2 (NADH:ubiquinone oxidoreductase subunit B2): (cell type enhanced, 1419.6 nCPM)
- GPRC5C: (cell type enhanced, 222.8 nCPM)
- SP5: (cell type enhanced, 10.6 nCPM)
- ANKRD22 (ankyrin repeat domain 22): (cell type enhanced, 171.5 nCPM)
- DLD: (cell type enhanced, 399.5 nCPM)
- IGHV2-5: (cell type enhanced, 8.8 nCPM)
- STX12: (cell type enhanced, 438.4 nCPM)
- SIGLEC15: (cell type enhanced, 12.4 nCPM)
- NDUFB4: (cell type enhanced, 1127.9 nCPM)
- AQP4: (cell type enhanced, 123.8 nCPM)
- C22orf39: (cell type enhanced, 58.3 nCPM)
- LAMTOR5: (cell type enhanced, 631.1 nCPM)
- URGCP-MRPS24: (cell type enhanced, 1.8 nCPM)
- ACAT1: (cell type enhanced, 484.4 nCPM)
- RNASEK-C17orf49 (RNASEK-C17orf49 readthrough): (cell type enhanced, 5.3 nCPM)
- ZNF580 (zinc finger protein 580): (cell type enhanced, 5.3 nCPM)
- MRPL41: (cell type enhanced, 1028.9 nCPM)
- COX17: (cell type enhanced, 1166.8 nCPM)
- EPHB3: (cell type enhanced, 77.8 nCPM)
- COX16: (cell type enhanced, 146.7 nCPM)
- NR0B2: (cell type enhanced, 63.6 nCPM)
- TSPAN12: (cell type enhanced, 113.1 nCPM)
- AC004556.3: (cell type enhanced, 44.2 nCPM)
- NIPSNAP2: (cell type enhanced, 388.9 nCPM)
- IGHV4-59: (cell type enhanced, 7.1 nCPM)
- TESC: (cell type enhanced, 213.9 nCPM)
- NDUFA7: (group enriched, 12.4 nCPM)
- BTBD3 (BTB domain containing 3): (cell type enhanced, 256.3 nCPM)
- FRMD1: (group enriched, 148.5 nCPM)
- NNT: (cell type enhanced, 307.6 nCPM)
- SERPINA4: (cell type enhanced, 7.1 nCPM)
- ATP5MJ: (cell type enhanced, 2367.2 nCPM)
- PNPLA1 (patatin like domain 1, omega-hydroxyceramide transacylase): (group enriched, 38.9 nCPM)
- GLOD4: (cell type enriched, 809.7 nCPM)
- SLC25A4: (cell type enhanced, 671.8 nCPM)
- KRTCAP2: (cell type enhanced, 198.0 nCPM)
- ADTRP: (cell type enhanced, 104.3 nCPM)
- GLUL: (group enriched, 4469.2 nCPM)
- TMBIM4: (cell type enhanced, 392.5 nCPM)
- MPC1: (cell type enhanced, 1069.6 nCPM)
- CHMP1B: (cell type enhanced, 3.5 nCPM)
- TMEM171: (cell type enhanced, 190.9 nCPM)
- MRPL23: (cell type enhanced, 224.5 nCPM)
- SMIM26: (cell type enhanced, 440.2 nCPM)
- MT1X: (cell type enhanced, 3210.5 nCPM)
- ENSG00000260836: (cell type enhanced, 1.8 nCPM)
- LRATD2: (cell type enhanced, 99.0 nCPM)
- UQCRQ: (cell type enhanced, 8150.0 nCPM)
- FSD1: (cell type enhanced, 15.9 nCPM)
- LEPR: (cell type enhanced, 139.7 nCPM)
- TMEM256: (cell type enhanced, 401.3 nCPM)
- SMDT1: (cell type enhanced, 503.9 nCPM)
- LHFPL7: (cell type enhanced, 17.7 nCPM)
- PRSS16: (cell type enhanced, 30.1 nCPM)
- NDUFAF4 (NADH:ubiquinone oxidoreductase complex assembly factor 4): (cell type enhanced, 122.0 nCPM)
- HRH2: (cell type enhanced, 160.9 nCPM)
- C12orf75: (cell type enhanced, 716.0 nCPM)
- SLC25A3: (cell type enhanced, 1451.4 nCPM)
- PHETA1 (PH domain containing endocytic trafficking adaptor 1): (cell type enhanced, 23.0 nCPM)
- FUNDC1: (cell type enhanced, 192.7 nCPM)
- MRPL35: (cell type enhanced, 145.0 nCPM)
- ASB9: (cell type enhanced, 30.1 nCPM)
- MRPS28: (cell type enhanced, 72.5 nCPM)
- ZNF174: (cell type enhanced, 7.1 nCPM)
- PSMD9: (cell type enhanced, 23.0 nCPM)
- ENSG00000111780: (cell type enhanced, 26.5 nCPM)
- DRD5 (dopamine receptor D5): (cell type enhanced, 1.8 nCPM)
- ENSG00000284292: (cell type enhanced, 12.4 nCPM)
- RAB4A: (cell type enhanced, 592.2 nCPM)
- REXO2: (cell type enhanced, 572.8 nCPM)
- MT1G: (cell type enhanced, 9513.1 nCPM)
- RNF128: (cell type enhanced, 116.7 nCPM)
- C9orf152: (cell type enhanced, 139.7 nCPM)
- CYCS: (cell type enhanced, 2034.9 nCPM)
- VRK1: (cell type enhanced, 353.6 nCPM)
- SOWAHD: (cell type enhanced, 8.8 nCPM)
- ISCU: (cell type enhanced, 625.8 nCPM)
- THAP10: (cell type enhanced, 46.0 nCPM)
- HPS1: (cell type enhanced, 17.7 nCPM)
- COMMD6: (cell type enhanced, 1734.3 nCPM)
- SMIM38: (cell type enhanced, 1.8 nCPM)
- MRPL27: (cell type enhanced, 311.2 nCPM)
- PEX7: (cell type enhanced, 164.4 nCPM)
- IGHV3-64D: (group enriched, 1.8 nCPM)
- AKR7A3: (group enriched, 1424.9 nCPM)
- ISOC1: (cell type enhanced, 123.8 nCPM)
- DIAPH3: (cell type enhanced, 281.1 nCPM)
- NIPSNAP3A: (cell type enhanced, 125.5 nCPM)
- CYB5R1: (cell type enhanced, 249.3 nCPM)
- HIGD2A: (cell type enhanced, 104.3 nCPM)
- TMPRSS2: (cell type enhanced, 422.5 nCPM)
- MICALL1: (cell type enhanced, 93.7 nCPM)
- MKKS: (cell type enhanced, 113.1 nCPM)
- POLR2J3: (cell type enhanced, 1.8 nCPM)
- TBCA: (cell type enhanced, 1775.0 nCPM)
- UQCC5: (cell type enhanced, 311.2 nCPM)
- TRIM50: (group enriched, 86.6 nCPM)
- TMEM74B: (cell type enhanced, 14.1 nCPM)
- TCN1: (cell type enhanced, 744.3 nCPM)
- VDAC1: (cell type enhanced, 1168.6 nCPM)
- GTF2H5: (cell type enhanced, 397.8 nCPM)
- COX6A1: (cell type enhanced, 910.5 nCPM)
- C18orf32: (cell type enhanced, 312.9 nCPM)
- FNDC10: (cell type enhanced, 12.4 nCPM)
- OR2AJ1: (cell type enhanced, 1.8 nCPM)
- RNF208: (cell type enhanced, 23.0 nCPM)
- DSG2: (cell type enhanced, 235.1 nCPM)
- TFR2 (transferrin receptor 2): (cell type enhanced, 47.7 nCPM)
- LYSMD1 (LysM domain containing 1): (cell type enhanced, 15.9 nCPM)
- CDC50B: (cell type enhanced, 132.6 nCPM)
- IGHV1-24: (cell type enhanced, 1.8 nCPM)
- ATP5PB: (cell type enhanced, 899.9 nCPM)
- MICOS10: (cell type enhanced, 878.6 nCPM)
- ZFP91: (cell type enhanced, 5.3 nCPM)
- RAB17: (cell type enhanced, 106.1 nCPM)
- GPT (glutamic--pyruvic transaminase): (cell type enhanced, 46.0 nCPM)
- COA3: (cell type enhanced, 654.1 nCPM)
- TMEM128: (cell type enhanced, 91.9 nCPM)
- EBP: (cell type enhanced, 12.4 nCPM)
- ARL14EPL: (cell type enhanced, 7.1 nCPM)
- ETFRF1: (cell type enhanced, 275.8 nCPM)
- ALDH1A1: (cell type enhanced, 2970.1 nCPM)
- IGKV1-17 (immunoglobulin kappa variable 1-17): (cell type enhanced, 3.5 nCPM)
- TMEM141: (cell type enhanced, 208.6 nCPM)
- GSTA1: (cell type enhanced, 914.0 nCPM)
- CKB: (cell type enhanced, 5522.9 nCPM)
- ATF7IP2: (cell type enhanced, 468.5 nCPM)
- POU5F1B (POU class 5 homeobox 1B): (cell type enhanced, 1.8 nCPM)
- COX8A: (cell type enriched, 1695.4 nCPM)
- UGT2B15: (cell type enhanced, 17.7 nCPM)
- NUDT19: (cell type enhanced, 74.3 nCPM)
- HTR1E: (cell type enhanced, 24.8 nCPM)
- APOBEC2: (cell type enhanced, 166.2 nCPM)
- COL2A1: (cell type enhanced, 127.3 nCPM)
- NDUFV2: (cell type enhanced, 244.0 nCPM)
- GALP: (cell type enhanced, 1.8 nCPM)
- TZMP1: (cell type enhanced, 143.2 nCPM)
- GHITM: (cell type enhanced, 1085.5 nCPM)
- CHCHD10: (cell type enhanced, 915.8 nCPM)
- FMOD: (cell type enhanced, 46.0 nCPM)
- ATP1B1: (cell type enhanced, 3521.7 nCPM)
- MRPL33: (cell type enhanced, 779.6 nCPM)
- ALDH6A1: (cell type enhanced, 213.9 nCPM)
- ATP5F1D: (cell type enhanced, 1729.0 nCPM)
- MTLN: (cell type enhanced, 284.6 nCPM)
- CD24: (cell type enhanced, 1942.9 nCPM)
- KLRF2: (cell type enhanced, 1.8 nCPM)
- COX6C: (cell type enhanced, 5086.2 nCPM)
- GSC: (cell type enhanced, 1.8 nCPM)
- LRRC31: (cell type enhanced, 26.5 nCPM)
- SUCLG1: (cell type enhanced, 424.3 nCPM)
- ATP5MG: (cell type enhanced, 2796.8 nCPM)
- CXCL17: (cell type enhanced, 1113.8 nCPM)
- PPCS: (cell type enhanced, 374.8 nCPM)
- ENSG00000273155: (cell type enhanced, 1.8 nCPM)
- POTEA: (cell type enhanced, 1.8 nCPM)
- ROMO1 (reactive oxygen species modulator 1): (cell type enhanced, 760.2 nCPM)
- ENSG00000259784: (cell type enhanced, 3.5 nCPM)
- NDUFA3: (cell type enhanced, 1214.5 nCPM)
- DUSP19: (cell type enhanced, 109.6 nCPM)
- VSIG2: (cell type enhanced, 1023.6 nCPM)
- NDUFS6: (cell type enhanced, 689.5 nCPM)
- DNER: (cell type enhanced, 194.5 nCPM)
- SERF2: (cell type enhanced, 5365.6 nCPM)
- ZNHIT3: (cell type enhanced, 8.8 nCPM)
- CTSE: (cell type enhanced, 309.4 nCPM)
- C1orf115 (chromosome 1 open reading frame 115): (cell type enhanced, 120.2 nCPM)
- PXMP2: (group enriched, 130.8 nCPM)
- BSCL2: (cell type enhanced, 3.5 nCPM)
- SCPEP1: (cell type enhanced, 261.6 nCPM)
- NEDD8: (cell type enhanced, 182.1 nCPM)
- SH3YL1 (SH3 and SYLF domain containing 1): (cell type enhanced, 512.7 nCPM)
- UQCRC1: (cell type enhanced, 601.1 nCPM)
- BARHL2: (cell type enhanced, 3.5 nCPM)
- RPS28: (cell type enhanced, 7046.8 nCPM)
- RPS27L: (cell type enhanced, 1447.9 nCPM)
- LSM5: (cell type enhanced, 440.2 nCPM)
- RPL17: (cell type enhanced, 489.7 nCPM)
- OR52N2: (cell type enhanced, 1.8 nCPM)
- EIF5A2: (cell type enhanced, 242.2 nCPM)
- VSIG1: (cell type enhanced, 68.9 nCPM)
- ENSG00000251569: (cell type enhanced, 5.3 nCPM)
- GATA4 (GATA binding protein 4): (cell type enhanced, 8.8 nCPM)
- SOWAHA: (cell type enhanced, 42.4 nCPM)
- BOLA3: (cell type enhanced, 475.6 nCPM)
- IGKV1-9: (group enriched, 8.8 nCPM)
- LIFR: (cell type enhanced, 606.4 nCPM)
- SPRING1: (cell type enhanced, 130.8 nCPM)
- FKBP1C: (cell type enhanced, 1.8 nCPM)
- PRDX5 (peroxiredoxin 5): (cell type enhanced, 1886.3 nCPM)
- MYORG: (cell type enhanced, 35.4 nCPM)
- MRPS14: (cell type enhanced, 157.3 nCPM)
- CLDN18: (cell type enhanced, 753.1 nCPM)
- FUT9: (cell type enhanced, 275.8 nCPM)
- MRS2: (cell type enhanced, 104.3 nCPM)
- CYSTM1: (cell type enhanced, 5545.9 nCPM)
- CERS2: (cell type enhanced, 153.8 nCPM)
- CBLIF: (cell type enriched, 6426.3 nCPM)
- MRPL46: (cell type enhanced, 35.4 nCPM)
